Organism: Mus musculus
Source: miEAA, GO Annotations indirect mature

microRNAs (49):
- mmu-miR-1187
- mmu-miR-1198-5p
- mmu-miR-124-3p
- mmu-miR-290a-5p
- mmu-miR-292a-5p
- mmu-miR-297b-3p
- mmu-miR-3065-5p
- mmu-miR-3078-5p
- mmu-miR-3087-3p
- mmu-miR-3094-5p
- mmu-miR-30a-5p
- mmu-miR-30b-5p
- mmu-miR-30c-5p
- mmu-miR-30d-5p
- mmu-miR-30e-5p
- mmu-miR-3110-5p
- mmu-miR-329-3p
- mmu-miR-340-5p
- mmu-miR-344d-3p
- mmu-miR-344e-3p
- mmu-miR-3471
- mmu-miR-3474
- mmu-miR-362-3p
- mmu-miR-369-3p
- mmu-miR-374b-5p
- mmu-miR-377-3p
- mmu-miR-380-3p
- mmu-miR-384-5p
- mmu-miR-410-3p
- mmu-miR-451a
- mmu-miR-466a-3p
- mmu-miR-466a-5p
- mmu-miR-466d-3p
- mmu-miR-466e-3p
- mmu-miR-466e-5p
- mmu-miR-466f-3p
- mmu-miR-466i-3p
- mmu-miR-466n-3p
- mmu-miR-466p-5p
- mmu-miR-467f
- mmu-miR-467g
- mmu-miR-511-3p
- mmu-miR-511-5p
- mmu-miR-5125
- mmu-miR-669f-3p
- mmu-miR-669m-3p
- mmu-miR-669n
- mmu-miR-742-3p
- mmu-miR-7b-5p

microRNA set: snRNA processing (GO:0016180)
